Organism: Aspergillus nidulans FGSC A4
Source: Gene Ontology annotations
Aspect: molecular function
Evidence codes: IEA electronic annotation

Genes annotated directly (1):
- ANIA_03096 (protein arginine methyltransferase RmtB): enables, IEA

GO term: protein-arginine omega-N asymmetric methyltransferase activity
Catalysis of the addition of a second methyl group to methylated peptidyl-arginine. Methylation is on the same terminal nitrogen (omega nitrogen) residue that was previously methylated, resulting in asymmetrical peptidyl-N(omega),N(omega)-dimethylated arginine residues.
Identifier: GO:0035242
Synonyms: protein arginine omega-N asymmetric methylase activity; protein arginine omega-N asymmetric methyltransferase activity
Parent terms: is a protein-arginine N-methyltransferase activity
